Gene list: MP:0008484 decreased spleen germinal center size
Species: Mus musculus
Database: Enrichr library MGI Mammalian Phenotype 2017
Set type: genes associated with a phenotype

Genes (18):
Ahr, Cr2, Cxcl13, Tnf, Bcl3, Sema4d, Tnfrsf11a, Cd37, C4a, Icosl, Btk, Dock8, Cdh17, Cd40, Abcc10, Trip10, Cd84, Mir155
